GO term: 23S rRNA pseudouridine(746) synthase activity
Species: Pseudomonas aeruginosa PAO1
Database: Gene Ontology annotations
Description: Catalysis of the reaction: uridine(746) in 23S rRNA = pseudouridine(746) in 23S rRNA.
Identifier: GO:0160142
Parent terms: is a rRNA pseudouridine synthase activity
Aspect: molecular function
Evidence codes: IEA electronic annotation

Genes annotated directly (1):
- rluA (pseudouridine synthase): enables, IEA
